Gene set: negative regulation of protein binding (GO:0032091)
Species: Drosophila melanogaster
Database: FlyEnrichr library GO Biological Process GeneRIF
Set type: genes linked to the term through PubMed papers that mention both

Genes (21):
192347, BEAF-32, brk, BRWD3, Clamp, CrebA, hpo, larp, Mad, Orai, PlexA, Rap1, sima, Sirt1, slmb, Smurf, w, wit, y, zen, zld
